# convergent extension involved in gastrulation (GO:0060027)

Organism: Danio rerio
Source: FishEnrichr library GO Biological Process 2018
Set type: genes annotated to a Gene Ontology biological process

Genes (51):
- ptpn11a (protein tyrosine phosphatase non-receptor type 11a)
- tmem237b (transmembrane protein 237b)
- bmp2b (bone morphogenetic protein 2b)
- s1pr2 (sphingosine-1-phosphate receptor 2)
- zbtb4 (zinc finger and BTB domain containing 4)
- ror2 (receptor tyrosine kinase-like orphan receptor 2)
- marcksb (myristoylated alanine-rich protein kinase C substrate b)
- scrib (scribble planar cell polarity protein)
- desi2 (desumoylating isopeptidase 2)
- rack1 (receptor for activated C kinase 1)
- cdh2 (cadherin 2, type 1, N-cadherin (neuronal))
- has2 (hyaluronan synthase 2)
- mkks (MKKS centrosomal shuttling protein)
- chrd (chordin)
- lats2 (large tumor suppressor kinase 2)
- lats1 (large tumor suppressor kinase 1)
- lpp (LIM domain containing preferred translocation partner in lipoma)
- ofd1 (OFD1 centriole and centriolar satellite protein)
- mcu (mitochondrial calcium uniporter)
- zeb2b (zinc finger E-box binding homeobox 2b)
- bcl2l16 (BCL2 like 16)
- dnaaf1 (dynein axonemal assembly factor 1)
- ptenb (phosphatase and tensin homolog B)
- prmt1 (protein arginine methyltransferase 1)
- bbs10 (Bardet-Biedl syndrome 10)
- mapk9 (mitogen-activated protein kinase 9)
- zeb2a (zinc finger E-box binding homeobox 2a)
- bbs4 (Bardet-Biedl syndrome 4)
- dnaaf11 (dynein axonemal assembly factor 11)
- fyna (FYN proto-oncogene, Src family tyrosine kinase a)
- pfn1 (profilin 1)
- fer (fer tyrosine kinase)
- map2k4b (mitogen-activated protein kinase kinase 4b)
- diaph2 (diaphanous related formin 2)
- porcn (porcupine O-acyltransferase)
- dsg2.1 (desmoglein 2, tandem duplicate 1)
- bbs12 (Bardet-Biedl syndrome 12)
- wnt11 (wingless-type MMTV integration site family, member 11)
- tmem67 (transmembrane protein 67)
- prickle1a (prickle homolog 1a)
- mmp14b (matrix metallopeptidase 14b (membrane-inserted))
- ptpra (protein tyrosine phosphatase receptor type A)
- swap70b (switching B cell complex subunit SWAP70b)
- fynb (FYN proto-oncogene, Src family tyrosine kinase b)
- tdp2b (tyrosyl-DNA phosphodiesterase 2b)
- csk (C-terminal Src kinase)
- ryk (receptor like tyrosine kinase)
- tmem237a (transmembrane protein 237a)
- bbs1 (Bardet-Biedl syndrome 1)
- mcc (MCC regulator of WNT signaling pathway)
- gpc4 (glypican 4)
